# regulation of cellular response to growth factor stimulus

Organism: Drosophila melanogaster
Source: Gene Ontology annotations
Aspect: biological process
Evidence codes: IEA electronic annotation

Any process that modulates the rate, frequency, or extent of a change in state or activity of a cell (in terms of movement, secretion, enzyme production, gene expression, etc.) as a result of a growth factor stimulus.

Genes annotated directly (1):
- IntS9 (Integrator 9): involved in, IEA

Further genes annotated to more specific terms (81):
- rau (rau)
- anchor (anchor)
- NiPp1 (Nuclear inhibitor of Protein phosphatase 1)
- I-2 (Inhibitor-2)
- Mmp2 (Matrix metalloproteinase 2)
- IntS8 (Integrator 8)
- cbt (cabut)
- mir-276a (mir-276a stem loop)
- spict (spichthyin)
- trol (terribly reduced optic lobes)
- Ptp10D (Protein tyrosine phosphatase 10D)
- RasGAP1 (Ras GTPase activating protein 1)
- gig (gigas)
- fu (fused)
- nord (nord)
- Ote (Otefin)
- Cul2 (Cullin 2)
- flw (flapwing)
- vap (vacuolar peduncle)
- Gli (Gliotactin)
- cv-2 (crossveinless 2)
- p38b (p38b MAP kinase)
- lqf (liquid facets)
- tld (tolloid)
- Lis-1 (Lissencephaly-1)
- wmd (wing morphogenesis defect)
- omd (oocyte maintenance defects)
- Ptp4E (Protein tyrosine phosphatase 4E)
- Tsc1 (Tsc1)
- mir-ban (bantam)
- nst (nesthocker)
- sgg (shaggy)
- PRL-1 (PRL-1 phosphatase)
- cv (crossveinless)
- trk (trunk)
- cmpy (crimpy)
- Pngl (PNGase-like)
- dlp (dally-like)
- dally (division abnormally delayed)
- Src64B (Src oncogene at 64B)
- Gyc76C (Guanylyl cyclase at 76C)
- srw (shrew)
- Pp1-87B (Protein phosphatase 1 at 87B)
- tok (tolkin)
- sty (sprouty)
- CkIalpha (Casein kinase Ialpha)
- brk (brinker)
- spartin (spartin)
- faf (fat facets)
- magu (magu)
- fuss (fussel)
- sog (short gastrulation)
- eIF4A (eukaryotic translation initiation factor 4A)
- Pp1-13C (Protein phosphatase 1 at 13C)
- Dad (Daughters against dpp)
- CG3632 (uncharacterized protein)
- Smurf (SMAD specific E3 ubiquitin protein ligase)
- Snoo (Sno oncogene)
- PRAS40 (Proline-rich Akt substrate 40 kDa)
- Adar (Adenosine deaminase acting on RNA)
- sxc (super sex combs)
- spin (spinster)
- Sulf1 (Sulfated)
- CG31869 (uncharacterized protein)
- Ptp61F (Protein tyrosine phosphatase 61F)
- nmo (nemo)
- mir-958 (mir-958 stem loop)
- MAN1 (MAN1)
- Ube3a (Ubiquitin protein ligase E3A)
- Fs (Follistatin)
- Dd (Dullard)
- cv-d (crossveinless d)
- S6KL (S6 Kinase Like)
- tsg (twisted gastrulation)
- Pp1alpha-96A (Protein phosphatase 1alpha at 96A)
- hiw (highwire)
- ltl (larval translucida)
- kek5 (kekkon 5)
- Lpin (Lipin)
- Tao (Tao)
- lili (lilipod)

Identifier: GO:0090287
Parent terms: is a regulation of response to stimulus
Regulates: regulates cellular response to growth factor stimulus
Child terms with annotated genes: regulation of BMP signaling pathway (62); regulation of vascular endothelial growth factor receptor signaling pathway (8); regulation of fibroblast growth factor receptor signaling pathway (14); negative regulation of cellular response to growth factor stimulus (55); regulation of cellular response to transforming growth factor beta stimulus (1)
